Gene list: ventricular cardiac muscle cell development
Species: Danio rerio
Database: FishEnrichr library Phenotype GeneRIF
Set type: genes linked to the term through PubMed papers that mention both

Genes (11):
- fosl2 (FOS like 2, AP-1 transcription factor subunit)
- hmmr (hyaluronan mediated motility receptor)
- tmem65 (transmembrane protein 65)
- tbx5a (T-box transcription factor 5a)
- notch1a (notch receptor 1a)
- nrg1 (neuregulin 1)
- serpine1 (serpin peptidase inhibitor, clade E (nexin, plasminogen activator inhibitor type 1), member 1)
- dusp6 (dual specificity phosphatase 6)
- kdm6bb (lysine demethylase 6B b)
- erbb2 (erb-b2 receptor tyrosine kinase 2)
- kdm6ba (lysine demethylase 6Ba)
